# protein-glycine ligase activity

Organism: Drosophila melanogaster
Source: Gene Ontology annotations
Aspect: molecular function
Evidence codes: IDA direct assay; IEA electronic annotation; ISS sequence or structural similarity

Catalysis of the reaction: ATP + glycine + L-glutamyl-[protein] = ADP + glycyl-L-glutamyl-[protein] + H+ + phosphate.

Genes annotated directly (3):
- TTLL12 (Tubulin tyrosine ligase-like 12): enables, ISS PMID:15890843
- TTLL3A (Tubulin tyrosine ligase-like 3A): enables, IDA PMID:19524510; IEA
- TTLL3B (Tubulin tyrosine ligase-like 3B): enables, IDA PMID:19524510; IEA

Identifier: GO:0070735
Synonyms: protein glycylase activity
Parent terms: is a acid-amino acid ligase activity; is a catalytic activity, acting on a protein
Child terms with annotated genes: protein-glycine ligase activity, initiating (2); protein-glycine ligase activity, elongating (2)
